Kinase: JAK3 (Janus kinase 3)
Species: Homo sapiens
Database: KEA3, BioGRID 2021 library
Content: binding partners from BioGRID

Interacting proteins (84):
ALK, APOA1, ARAF, BAG2, CAPN2, CCNL2, CCT2, CCT3, CCT4, CCT6A, CCT8, CD22, CD247, CD3E, CD81, CDK1, CDK4, CENPC, COX4I1, CRY1, CSNK1E, CXCR4, DCK, DECR1, DHX16,
EGFR, ERBB3, GEMIN6, GNAS, GPATCH8, GTF2B, IKBKG, IL2RB, IL2RG, IL4R, IL7R, INPP5B, IRS1, JAK1, JAK2, KIT, LEPR, LNX1, LYSMD2, MAGED2, MRPL23, MTF2, MYO18A, NAMPT, NAP1L1,
NAP1L4, NMI, NPY4R, NR5A1, PRKAB1, PRKDC, PRMT5, PTK2B, RAB11A, RAB11FIP2, RNPS1, SHB, SOCS1, SOCS3, SPTLC1, SRRM2, SSTR4, STAM, STAM2, STAT3, STAT5A, STAT5B, STAT6, STUB1, TAF1,
TCP1, TNPO3, TUBA4A, TUBB1, TYK2, UBE2M, UBR5, UHRF2, WDR46
